Organism: Homo sapiens
Source: Harmonizome dataset HMDB Metabolites of Enzymes
Set type: metabolite
Association: protein-metabolite associations by manual literature curation
Measurement: association by literature curation

Genes (9):
SLC10A1 ABCC3 ABCB11 SLC10A2 FABP6 SLCO1A2 SLCO1B3 SLCO1B1 SLCO4A1

Set: Chenodeoxycholic acid sulfate
Link: http://www.hmdb.ca/metabolites/HMDB02522
